Organism: Xenopus tropicalis
Source: Gene Ontology annotations
Aspect: molecular function
Evidence codes: IBA biological aspect of ancestor

Genes annotated directly: enables, IBA (4):
- ache
- LOC100494295 (cholinesterase)
- bchel (butyrylcholinesterase like)
- bche (butyrylcholinesterase)

GO term: acetylcholinesterase activity
Catalysis of the reaction: acetylcholine + H2O = choline + acetate.
Identifier: GO:0003990
Parent terms: is a cholinesterase activity
